Organism: Homo sapiens
Source: Harmonizome dataset Reactome Pathways
Set type: pathway
Association: protein-pathway associations from curated pathways
Measurement: association by literature curation

Genes (25):
- INPP5D (inositol polyphosphate-5-phosphatase D)
- OCRL (OCRL inositol polyphosphate-5-phosphatase)
- ITPK1 (inositol-tetrakisphosphate 1-kinase)
- SYNJ1 (synaptojanin 1)
- PLCD3 (phospholipase C delta 3)
- PLCH1 (phospholipase C eta 1)
- PLCE1 (phospholipase C epsilon 1)
- ITPKA (inositol-trisphosphate 3-kinase A)
- ITPKC (inositol-trisphosphate 3-kinase C)
- CALM1 (calmodulin 1)
- INPP5J (inositol polyphosphate-5-phosphatase J)
- PTEN (phosphatase and tensin homolog)
- PLCZ1 (phospholipase C zeta 1)
- PLCG2 (phospholipase C gamma 2)
- INPPL1 (inositol polyphosphate phosphatase like 1)
- ITPKB (inositol-trisphosphate 3-kinase B)
- PLD4 (phospholipase D family member 4)
- PLCG1 (phospholipase C gamma 1)
- PLCH2 (phospholipase C eta 2)
- PLCB2 (phospholipase C beta 2)
- PLCB4 (phospholipase C beta 4)
- PLCB3 (phospholipase C beta 3)
- PLCB1 (phospholipase C beta 1)
- PLCD1 (phospholipase C delta 1)
- INPP5B (inositol polyphosphate-5-phosphatase B)

Set: Synthesis of IP3 and IP4 in the cytosol
Link: http://www.reactome.org/PathwayBrowser/#/R-HSA-1855204
